Gene list: HS600T
Species: Homo sapiens
Database: Harmonizome dataset CCLE Cell Line Gene CNV Profiles
Set type: cell line
Association: gene-cell line associations by copy number variation of gene across cell lines
Measurement: copy number variation by microarray

High copy number (5):
LRP2, NAV2, LYNX1, LY6D, RAI1

Low copy number (24):
FOXD4L3, ZNG1E, BCL11B, TRIOBP, CCZ1B, TRIM48, ACTR3C, TNRC6B, LANCL2, LYPD6B, PSG2, TRIM64B, CD48, SRGAP2B, SBF2, PSPC1, SOWAHC, SEPTIN10, UBASH3A, TGFBR3, OR5E1P, LOC283299, CD59, SLC25A18
